GO term: spindle microtubule
Species: Dictyostelium discoideum
Database: Gene Ontology annotations
Description: Any microtubule that is part of a mitotic or meiotic spindle; anchored at one spindle pole.
Identifier: GO:0005876
Parent terms: is a microtubule; part of spindle
Child terms with annotated genes: astral microtubule (2); polar microtubule (1); kinetochore microtubule (1); mitotic spindle microtubule (2)
Aspect: cellular component
Evidence codes: IBA biological aspect of ancestor; IDA direct assay

Genes annotated directly (2):
- kif11 (kinesin family member 11): located in, IDA (existence overlaps mitotic cell cycle) PMID:23333327
- kif10 (kinesin family member 10): is active in, IDA (existence overlaps mitotic cell cycle) PMID:32272590

Genes annotated directly: is active in, IBA (5):
aurK, DDB_G0278793, DDB_G0278903, DDB_G0286713, kif13

Further genes annotated to more specific terms (4):
corA, DDB_G0270150, eb1, myoC
